Relations of Homo sapiens ERRFI1 in curated interaction databases, through Pathway Commons

ERRFI1 interacts with ABL1 (BioGRID) [PMID 28842482]; ACBD3 (BioGRID) [PMID 20351267]; ACTA1 (BioGRID) [PMID 24189400]; ACTA2 (BioGRID) [PMID 24189400]; ACTB (BioGRID) [PMID 24189400]; ACTBL2 (IntAct/BioGRID) [PMID 24189400]; ACTC1 (BioGRID) [PMID 24189400]; ACTG1 (BioGRID) [PMID 24189400]; ACTG2 (BioGRID) [PMID 24189400]; AGPAT4-IT1 (BioGRID) [PMID 20351267]; ALAS2 (BioGRID) [PMID 20351267]; ALK (BioGRID) [PMID 19815557]; ANXA2 (IntAct/BioGRID) [PMID 24189400]; AOX1 (BioGRID) [PMID 20351267]; ARRDC5 (BioGRID) [PMID 20351267]; ATM (IntAct/BioGRID) [PMID 25640309, 28842482]; AURKA (IntAct/BioGRID) [PMID 25640309]; AXL (BioGRID) [PMID 19815557]; BAG4 (IntAct/BioGRID) [PMID 25640309]; BCAR3 (IntAct/BioGRID) [PMID 25640309]; CASP8 (IntAct/BioGRID) [PMID 25640309]; CAVIN1 (DIP) [PMID 18776048]; CCT3 (IntAct/BioGRID) [PMID 24189400]; CDC42 (BioGRID/HPRD) [PMID 10749885]; CHEK1 (IntAct) [PMID 22505024].
ERRFI1 interacts with CIAO2B (BioGRID) [PMID 20351267]; COPS5 (BioGRID) [PMID 20351267]; CRHBP (BioGRID) [PMID 20351267]; DCTN6 (BioGRID) [PMID 20351267]; EFEMP1 (BioGRID) [PMID 20351267]; EGFR (IntAct/DIP/BioGRID/HPRD) [PMID 11843178, 15556944, 18046415, 18271526, 18776048, 19531499 and 12 more]; EGLN3 (IntAct/BioGRID) [PMID 26972000]; ELAVL1 (BioGRID) [PMID 19322201]; ERBB2 (BIND/IntAct/BioGRID) [PMID 15856022, 24189400, 25640309, 35384245]; ESRRB (BioGRID) [PMID 24189400]; FGFR2 (IntAct/BioGRID) [PMID 25640309]; FGFR4 (IntAct/BioGRID) [PMID 25640309]; FYN (IntAct/BioGRID) [PMID 32296183, 33961781]; GAS1 (BioGRID) [PMID 20351267]; GFAP (BioGRID) [PMID 24189400]; GNPDA2 (BioGRID) [PMID 20351267]; GRB2 (IntAct/BioGRID) [PMID 20351267, 20936779, 21706016, 21988832, 24189400, 28514442 and 3 more]; GTF2H2 (BioGRID) [PMID 20351267]; H2AX (BioGRID) [PMID 28842482]; HSPA1A (BioGRID) [PMID 24189400]; HSPA1B (BioGRID) [PMID 24189400]; HSPA7 (BioGRID) [PMID 24189400]; HSPA8 (BioGRID) [PMID 24189400]; HYDIN (BioGRID) [PMID 20351267]; IFI35 (BIND) [PMID 15856022].
ERRFI1 interacts with IL2RG (BioGRID) [PMID 20351267]; LTK (BioGRID) [PMID 19815557]; MASP1 (IntAct/BioGRID) [PMID 24189400]; MFSD5 (BioGRID) [PMID 20351267]; MMP26 (BioGRID) [PMID 20351267]; NEDD4 (BioGRID) [PMID 27557663]; NEU1 (BioGRID) [PMID 20351267]; NPC2 (BioGRID) [PMID 20351267]; OSTF1 (BioGRID) [PMID 20351267]; PALB2 (IntAct/BioGRID) [PMID 25640309]; PAPSS1 (BioGRID) [PMID 20351267]; PCCA (BioGRID) [PMID 20351267]; PCNA (BioGRID) [PMID 20351267]; PDCD2 (BioGRID) [PMID 20351267]; PDGFRB (BioGRID) [PMID 19815557]; PHYHIPL (BioGRID) [PMID 20351267]; PLCG1 (BioGRID) [PMID 33961781]; PLEKHA3 (BioGRID) [PMID 20351267]; POTEE (BioGRID) [PMID 24189400]; POTEF (BioGRID) [PMID 24189400]; POTEKP (IntAct/BioGRID) [PMID 24189400]; PPIA (BioGRID) [PMID 20351267]; PPM1D (IntAct/BioGRID) [PMID 25640309]; PSMA7 (BioGRID) [PMID 20351267]; PSMB6 (BioGRID) [PMID 20351267].
ERRFI1 interacts with PUS7 (BioGRID) [PMID 33961781]; RAB18 (BioGRID) [PMID 20351267]; RAB7A (DIP) [PMID 18776048]; RB1CC1 (IntAct/BioGRID) [PMID 25640309]; RNF123 (BioGRID) [PMID 29676528]; RPS27A (IntAct/BioGRID) [PMID 24189400]; RUBCNL (BioGRID) [PMID 20351267]; SFN (BIND/IntAct/BioGRID) [PMID 15778465]; SH3YL1 (BioGRID) [PMID 20351267]; SHC1 (IntAct/BioGRID) [PMID 24189400]; SHC2 (IntAct/BioGRID) [PMID 24189400]; SKIC8 (BioGRID) [PMID 20351267]; SLC7A13 (BioGRID) [PMID 20351267]; SMIM30 (BioGRID) [PMID 20351267]; SRC (BioGRID) [PMID 26280531]; STX8 (BioGRID) [PMID 20351267]; TC2N (BioGRID) [PMID 20351267]; TIMP4 (BioGRID) [PMID 20351267]; TM2D3 (BioGRID) [PMID 20351267]; TMEM165 (BioGRID) [PMID 20351267]; TMEM59 (BioGRID) [PMID 20351267]; TUBA1A (IntAct/BioGRID) [PMID 24189400]; TUBA1B (BioGRID) [PMID 24189400]; TUBA1C (BioGRID) [PMID 24189400]; TUBB (BioGRID) [PMID 24189400].
ERRFI1 interacts with UBA52 (IntAct) [PMID 24189400]; UBASH3B (IntAct/BioGRID) [PMID 24189400]; UBB (IntAct) [PMID 24189400]; UBC (IntAct) [PMID 24189400]; WEE1 (BioGRID) [PMID 30067982]; XPO1 (BioGRID) [PMID 26673895]; YWHAB (BioGRID) [PMID 20351267]; YWHAE (IntAct/BioGRID) [PMID 24189400, 31980649, 33961781, 35271311]; YWHAG (IntAct/BioGRID) [PMID 28514442, 33961781]; YWHAH (IntAct/BioGRID) [PMID 28514442, 33961781]; YWHAQ (IntAct/BioGRID) [PMID 24189400]; YWHAZ (IntAct/BioGRID) [PMID 15778465, 24189400, 28842482, 35271311]; ZMAT2 (BioGRID) [PMID 33961781]; ZPBP (BioGRID) [PMID 20351267].